igd
Homo sapiens, Harmonizome dataset GeneRIF Biological Term Annotations

Set type: biological term
Association: gene-biological term associations from literature-supported statements describing functions of genes
Measurement: association by literature curation

Genes (11):
ACAN, ADAMTS4, CD40LG, HTRA1, IGHD, IL21, ITGA4, ITGB7, MVK, RAG1, RAG2
